Organism: Homo sapiens
Source: KEA3, Cheng.PPI library
Content: binding partners compiled by Cheng and colleagues

Interacting proteins (54):
- IKBKE (inhibitor of nuclear factor kappa B kinase subunit epsilon)
- ITCH (itchy E3 ubiquitin protein ligase)
- FGF8 (fibroblast growth factor 8)
- DVL3 (dishevelled segment polarity protein 3)
- FGF1 (fibroblast growth factor 1)
- SPATA2 (spermatogenesis associated 2)
- FGF23 (fibroblast growth factor 23)
- ANOS1 (anosmin 1)
- ITGA5 (integrin subunit alpha 5)
- FGF2 (fibroblast growth factor 2)
- GRB2 (growth factor receptor bound protein 2)
- TRAIP (TRAF interacting protein)
- OPTN (optineurin)
- TBK1 (TANK binding kinase 1)
- TUBA1A (tubulin alpha 1a)
- PTPA (protein phosphatase 2 phosphatase activator)
- FGF6 (fibroblast growth factor 6)
- FGF17 (fibroblast growth factor 17)
- PMS2 (PMS1 homolog 2, mismatch repair system component)
- IKBKG (inhibitor of nuclear factor kappa B kinase regulatory subunit gamma)
- SPATA2L (spermatogenesis associated 2 like)
- CLIP3 (CAP-Gly domain containing linker protein 3)
- AURKB (aurora kinase B)
- TRAF6 (TNF receptor associated factor 6)
- BCL3 (BCL3 transcription coactivator)
- OGA (O-GlcNAcase)
- CACNA1D (calcium voltage-gated channel subunit alpha1 D)
- FGF7 (fibroblast growth factor 7)
- PLCG1 (phospholipase C gamma 1)
- PPIP5K1 (diphosphoinositol pentakisphosphate kinase 1)
- HDAC6 (histone deacetylase 6)
- TGM5 (transglutaminase 5)
- PPM1A (protein phosphatase, Mg2+/Mn2+ dependent 1A)
- FGF9 (fibroblast growth factor 9)
- FGF18 (fibroblast growth factor 18)
- USP13 (ubiquitin specific peptidase 13)
- PAK4 (p21 (RAC1) activated kinase 4)
- FGF3 (fibroblast growth factor 3)
- PTK2B (protein tyrosine kinase 2 beta)
- TRAF2 (TNF receptor associated factor 2)
- FGF10 (fibroblast growth factor 10)
- UBE2S (ubiquitin conjugating enzyme E2 S)
- EPHA4 (EPH receptor A4)
- TRPA1 (transient receptor potential cation channel subfamily A member 1)
- RIPK1 (receptor interacting serine/threonine kinase 1)
- CEP192 (centrosomal protein 192)
- YWHAZ (tyrosine 3-monooxygenase/tryptophan 5-monooxygenase activation protein zeta)
- PMS1 (PMS1 homolog 1, mismatch repair system component)
- SQSTM1 (sequestosome 1)
- MYO6 (myosin VI)
- PLK1 (polo like kinase 1)
- RIGI (RNA sensor RIG-I)
- FGF4 (fibroblast growth factor 4)
- HDAC3 (histone deacetylase 3)

Kinase: FGFR2 (fibroblast growth factor receptor 2)
